Organism: Saccharomyces cerevisiae S288C
Source: Gene Ontology annotations
Aspect: molecular function
Evidence codes: IDA direct assay; IEA electronic annotation; IMP mutant phenotype

Genes annotated directly (2):
- GCD14 (tRNA 1-methyladenosine methyltransferase subunit GCD14): contributes to, IDA PMID:10779558; IMP PMID:10779558 | enables, IEA
- GCD10 (tRNA 1-methyladenosine methyltransferase subunit GCD10): contributes to, IDA PMID:10779558

Complexes and other annotated entities (1):
- tRNA (adenine(58)-N(1))-methyltransferase complex: enables, IDA PMID:10330157

GO term: tRNA (adenine(58)-N1)-methyltransferase activity
Catalysis of the reaction: adenosine(58) in tRNA + S-adenosyl-L-methionine = H+ + N(1)-methyladenosine(58) in tRNA + S-adenosyl-L-homocysteine.
Identifier: GO:0160107
Synonyms: tRNA (adenine(58)-N(1))-methyltransferase activity; tRNA (m(1)A(58)) methyltransferase; tRNA m(1)A(58) methyltransferase
Parent terms: is a tRNA (adenine) methyltransferase activity
